H3K4me3_Mobilized CD34 Primary Cells (part 2 of 3)
Homo sapiens, Harmonizome dataset Roadmap Epigenomics Histone Modification Site Profiles

Set type: histone modification site profile
Association: gene-histone modification site profile associations by modification of histone near gene in cell or tissue
Measurement: histone DNA-binding by ChIP-seq

Genes, continued:
H2AC8, H2AZ1, H2BC10, H2BC17, H2BC18, H2BC21, H2BC26, H2BC5, H2BC8, H2BC9, H3C2, H4C1, H4C14, H4C15, H4C3, H4C8, H6PD, HAAO, HACD1, HACD4, HACL1, HADHA, HADHB, HAMP, HAND1,
HAP1, HAR1B, HARS1, HARS2, HAS2, HAS3, HASPIN, HAUS2, HAUS4, HAUS5, HAUS6, HAVCR2, HAX1, HBD, HBEGF, HBM, HBP1, HBS1L, HCCS, HCFC2, HCG11, HCG25, HCK, HCN1, HCN2,
HCRTR1, HDAC1, HDAC11, HDAC3, HDAC4, HDAC6, HDAC8, HDAC9, HDGFL3, HDHD2, HDHD5-AS1, HDX, HEATR1, HEATR5A, HEATR5B, HEATR6, HEBP1, HECTD2, HECTD4, HELLS, HELQ, HELZ, HELZ2, HEMK1, HENMT1,
HERC2P2, HERC3, HERC5, HERC6, HES1, HES2, HES4, HES5, HES6, HEXA, HEXA-AS1, HEXIM2, HEY1, HEYL, HFE, HFM1, HGS, HHIPL1, HIBADH, HID1, HIF3A, HIGD1A, HIGD2A, HIGD2B, HIKESHI,
HILPDA, HINFP, HINT2, HIP1, HIPK2, HIRA, HIRIP3, HIVEP2, HIVEP3, HLA-DQA1, HLA-H, HLA-L, HLCS, HLX, HMBOX1, HMCN1, HMG20B, HMGA1P7, HMGCL, HMGCR, HMGCS1, HMGN1, HMGN2, HMGN4, HMHB1,
HMMR, HMOX1, HMOX2, HMSD, HMX1, HNF1A-AS1, HNMT, HNRNPA1L2, HNRNPH2, HNRNPKP3, HNRNPUL1, HNRNPUL2, HNRNPUL2-BSCL2, HOATZ, HOMER1, HOMER2, HOMER3, HOMEZ, HOOK1, HOPX, HORMAD2, HOTTIP, HOXA1, HOXA13, HOXA2,
HOXA4, HOXB13, HOXB2, HOXB4, HOXD11, HOXD9, HP1BP3, HPCA, HPDL, HPGD, HPN, HPS1, HPS3, HPSE, HRH3, HRH4, HRK, HS1BP3, HS2ST1, HS3ST1, HS3ST3A1, HS3ST4, HS6ST3, HSBP1L1, HSCB,
HSD11B1L, HSD11B2, HSD17B10, HSD17B14, HSD17B4, HSD17B7, HSD17B7P2, HSD52, HSF1, HSPA12A, HSPA12B, HSPA13, HSPA14, HSPA2, HSPA4, HSPA4L, HSPB6, HSPBP1, HSPD1, HSPE1, HSPE1-MOB4, HSPH1, HTATIP2, HTATSF1, HTR1E,
HTR2A, HTR6, HTR7, HTRA3, HTRA4, HUNK, HUS1, HYAL3, HYCC2, HYDIN, HYI, HYKK, HYOU1, IAH1, IARS1, IBTK, ICA1L, ICAM1, ICAM3, ICAM5, ICE1, ICE2, ID1, IDE, IDH3A,
IDH3B, IDH3G, IDI1, IFI27L1, IFI27L2, IFI30, IFI44L, IFI6, IFIH1, IFITM1, IFNLR1, IFRD1, IFT122, IFT172, IFT20, IFT22, IFT25, IFT27, IFT38, IFT52, IFT54, IFT56, IFT57, IFT70A, IFT70B,
IFT74, IFT81, IFT88, IGBP1, IGF1, IGF1R, IGF2BP1, IGFBP3, IGFBP4, IGFBP6, IGFBP7, IGFBPL1, IGHMBP2, IGLL1, IGSF8, IGSF9, IGSF9B, IHH, IK, IKBKB, IKZF3, IKZF5, IL10RA, IL10RB, IL12RB1,
IL12RB2, IL13RA1, IL15, IL17D, IL17RE, IL18, IL18BP, IL18RAP, IL1RAP, IL1RAPL1, IL1RAPL2, IL21R, IL4I1, IL6, IL7, ILDR1, ILDR2, ILF2, ILK, ILKAP, IMMP1L, IMP4, IMPACT, INA, INAFM1,
INAVA, INCA1, ING2, ING3, ING4, ING5, INGX, INHBB, INIP, INKA2, INO80, INO80B, INO80B-WBP1, INO80D, INPP5B, INPP5F, INPP5K, INSIG2, INSM2, INSR, INSYN2A, INSYN2B, INTS1, INTS10, INTS11,
INTS12, INTS14, INTS15, INTS4, INTS4P1, INTS5, INTS6, INTS7, INVS, IP6K1, IPMK, IPPK, IQCH, IQSEC3, IRAG1-AS1, IRAK1, IRAK1BP1, IRAK2, IRAK4, IREB2, IRF2, IRF2BP1, IRF6, IRF7, IRF8,
IRGQ, IRS2, IRS4, IRX1, IRX2, IRX2-DT, IRX3, IRX6, ISCA2, ISG15, ISG20L2, ISL1, ISL2, ISLR2, ISM2, ISOC1, ISOC2, IST1, ISY1, ISY1-RAB43, ITFG1, ITFG2, ITGA11, ITGA2, ITGA3,
ITGA8, ITGAD, ITGAL, ITGAX, ITGB1, ITGB1BP1, ITGB3BP, ITGB4, ITGB5, ITGB7, ITGB8, ITIH5, ITPA, ITPKC, ITPR3, ITSN1, IWS1, IZUMO1, JADE2, JAGN1, JAKMIP1, JCAD, JCHAIN, JKAMP, JMJD1C,
JMJD4, JMJD6, JMJD7, JMJD7-PLA2G4B, JPH1, JPH2, JPH3, JPT2, JPX, JRKL, JUNB, KANK1, KANK2, KANK3, KANSL1L, KAT5, KAT7, KATNA1, KATNAL1, KATNAL2, KATNB1, KATNIP, KBTBD11, KBTBD3, KBTBD4,
KBTBD6, KBTBD7, KCMF1, KCNA1, KCNA2, KCNA4, KCNA5, KCNB2, KCNC3, KCNC4, KCND1, KCNE3, KCNE5, KCNF1, KCNG1, KCNG3, KCNH1, KCNH2, KCNH4, KCNH6, KCNIP1, KCNIP2, KCNIP3, KCNIP4, KCNJ10,
KCNJ11, KCNJ2, KCNJ3, KCNJ4, KCNJ5, KCNJ6, KCNJ8, KCNK1, KCNK12, KCNK13, KCNK3, KCNK6, KCNK9, KCNMA1, KCNMB1, KCNMB4, KCNN2, KCNN3, KCNQ1, KCNQ3, KCNQ4, KCNQ5, KCNS1, KCNS2, KCNS3,
KCNT1, KCNV1, KCTD10, KCTD11, KCTD12, KCTD13, KCTD14, KCTD15, KCTD16, KCTD17, KCTD18, KCTD19, KCTD2, KCTD20, KCTD21, KCTD3, KCTD7, KCTD8, KCTD9, KDELR3, KDM1B, KDM4A, KDM4D, KDM5B, KDM6B,
KDM7A, KDR, KDSR, KGD4, KHDC4, KHDRBS2, KHDRBS3, KHK, KIAA0319, KIAA0319L, KIAA0513, KIAA0825, KIAA0930, KIAA1217, KIAA1328, KIAA1549, KIAA1586, KIAA1958, KIF11, KIF13B, KIF14, KIF17, KIF18A, KIF18B, KIF19,
KIF1A, KIF1B, KIF1C, KIF20A, KIF20B, KIF21A, KIF23, KIF24, KIF26B, KIF27, KIF2C, KIF3B, KIF4A, KIF4B, KIF6, KIF7, KIF9, KIFAP3, KIFC2, KIN, KIRREL1, KIRREL2, KITLG, KIZ, KL,
KLC3, KLC4, KLF14, KLF15, KLF4, KLHDC1, KLHDC2, KLHDC3, KLHDC4, KLHDC9, KLHL12, KLHL18, KLHL2, KLHL22, KLHL23, KLHL26, KLHL27, KLHL32, KLHL34, KLHL35, KLHL36, KLHL42, KLHL5, KLHL8, KLK13,
KLRG1, KLRG2, KMO, KMT2C, KMT2E, KMT5A, KMT5B, KMT5C, KNDC1, KNOP1, KPNA1, KPNA2, KPNA4, KPNA5, KPNB1, KRABD3, KRABD4, KRAS, KREMEN1, KRIT1, KRT10-AS1, KRT72, KRT8, KRTAP16-1, KRTCAP3,
KSR1, KTN1, KTN1-AS1, KY, KYAT3, L1TD1, L2HGDH, L3HYPDH, L3MBTL1, LACC1, LACTB, LACTB2, LAD1, LAMA3, LAMA5, LAMB1, LAMB2, LAMC1, LAMC2, LAMC3, LAMTOR2, LAMTOR3, LAMTOR4, LANCL1, LARP6,
LARP7, LARS1, LARS2, LASP1, LAT, LATS2, LBX1, LBX2, LCA5, LCE3A, LCLAT1, LCMT1, LCMT2, LCN6, LDAH, LDB2, LDHAL6A, LDHC, LDHD, LDLRAD3, LDOC1, LENG1, LENG8, LENG9, LEO1,
LETM1, LETM2, LETMD1, LGALS8-AS1, LGALSL, LGI2, LGI3, LGR5, LGR6, LHCGR, LHFPL1, LHFPL2, LHFPL5, LHFPL6, LHPP, LHX1, LHX6, LHX9, LIAS, LIF, LIG1, LILRA2, LILRB2, LIMA1, LIMCH1,
LIMK2, LIMS1, LIMS2, LIN52, LIN7B, LIN7C, LINC00028, LINC00092, LINC00102, LINC00115, LINC00235, LINC00240, LINC00265, LINC00299, LINC00336, LINC00421, LINC00426, LINC00466, LINC00467, LINC00471, LINC00472, LINC00473, LINC00475, LINC00482, LINC00612,
LINC00652, LINC00685, LINC01465, LINC01550, LINC01558, LINC01621, LINC02249, LINC02693, LINC02694, LINC02872, LINC02875, LINC02913, LINGO3, LINS1, LIPA, LIPT2, LLGL1, LLGL2, LLPH, LMAN1, LMAN2L, LMBRD2, LMCD1, LMF1, LMNTD1,
LMNTD2, LMOD1, LMTK1, LMTK3, LNP1, LNPK, LNX2, LOC100128288, LOC100128398, LOC100129361, LOC100129518, LOC100130093, LOC100130298, LOC100130451, LOC100130950, LOC100130987, LOC100131347, LOC100131496, LOC100131655, LOC100132077, LOC100132352, LOC100132356, LOC100132891, LOC100133315, LOC100134368,
LOC100240735, LOC100268168, LOC100270746, LOC100272217, LOC100287015, LOC100287042, LOC100287944, LOC100288069, LOC100288842, LOC100288974, LOC100289495, LOC100289511, LOC100294362, LOC100335030, LOC100379224, LOC100499484, LOC100499489, LOC100505666, LOC100505715, LOC100506083, LOC100506178, LOC100506207, LOC100506368, LOC100506469, LOC100506990,
LOC100507053, LOC100507156, LOC100507250, LOC100507373, LOC100507462, LOC100507501, LOC100507564, LOC100507600, LOC100631378, LOC148413, LOC148709, LOC150776, LOC152225, LOC154761, LOC154872, LOC155060, LOC200726, LOC202181, LOC220729, LOC256880, LOC257396, LOC283194, LOC283335, LOC283683, LOC283856,
LOC283922, LOC284648, LOC284798, LOC285484, LOC285626, LOC286189, LOC339529, LOC339803, LOC339807, LOC344967, LOC375196, LOC389033, LOC389332, LOC389705, LOC389765, LOC391322, LOC392232, LOC399815, LOC400958, LOC401052, LOC401463, LOC440434, LOC440461, LOC440600, LOC441242,
LOC441666, LOC442497, LOC554206, LOC554223, LOC642852, LOC643201, LOC643387, LOC643542, LOC643733, LOC643770, LOC643923, LOC644145, LOC644554, LOC644656, LOC645166, LOC645434, LOC646626, LOC646762, LOC646999, LOC647323, LOC648987, LOC653653, LOC654342, LOC728024, LOC728084,
LOC728392, LOC728613, LOC728730, LOC728739, LOC728743, LOC728752, LOC728819, LOC729506, LOC730101, LOC730102, LONRF1, LOXL4, LPAR1, LPAR2, LPAR3, LPCAT1, LPCAT3, LPCAT4, LPP, LPP-AS2, LPXN, LRATD1, LRCH2, LRCH3, LRFN2,
LRFN3, LRG1, LRGUK, LRIF1, LRIG1, LRIG2, LRIG3, LRMDA, LRP1, LRP10, LRP12, LRP3, LRP4, LRP6, LRPAP1, LRR1, LRRC1, LRRC10B, LRRC14B, LRRC17, LRRC23, LRRC25, LRRC3, LRRC32, LRRC34,
LRRC36, LRRC38, LRRC3B, LRRC40, LRRC42, LRRC46, LRRC47, LRRC49, LRRC57, LRRC58, LRRC61, LRRC71, LRRC75A, LRRC75B, LRRC8C, LRRC8E, LRRFIP2, LRRIQ1, LRRK1, LRRK2, LRRN2, LRRTM3, LRSAM1, LRWD1, LSG1,
LSM1, LSM14B, LSM3, LSR, LSS, LTAP1, LTBP1, LTBP3, LTBR, LTF, LTO1, LTV1, LUZP2, LVRN, LY6K, LY6S-AS1, LY96, LYAR, LYPLA2, LYRM2, LYRM4, LYRM9, LYSET, LYSMD1, LYSMD2,
LYSMD3, LYSMD4, LYST, LYZ, M1AP, M6PR, MACF1, MACROD1, MACROD2, MAD2L1, MAD2L1BP, MAD2L2, MAF1, MAFB, MAGED1, MAGEE2, MAGEF1, MAGEH1, MAGEL2, MAGI1, MAGI2, MAGI2-AS3, MAGOH, MAGOHB, MAIP1,
MAK, MAK16, MAL, MAL2, MAN1B1, MAN1C1, MAN2B2, MAN2C1, MANBA, MANBAL, MANEA, MANEAL, MANF, MANSC1, MAOB, MAP1LC3B2, MAP2, MAP2K1, MAP2K5, MAP2K7, MAP3K10, MAP3K11, MAP3K13, MAP3K21, MAP3K4,
MAP3K9, MAP4K3, MAP6, MAP7D2, MAPK11, MAPK12, MAPK15, MAPK4, MAPK7, MAPK8IP1, MAPK8IP2, MAPK9, MAPKAP1, MAPKAPK5, MAPRE3, MARCHF10, MARCHF11, MARCHF4, MARCHF5, MARCHF6, MARCHF7, MARCKS, MARCKSL1, MARK1, MARK2P9,
MARVELD2, MAST1, MAST2, MASTL, MATCAP1, MATK, MATN2, MATN3, MAU2, MAX, MAZ, MBD4, MBD5, MBOAT2, MBOAT4, MBOAT7, MBTD1, MBTPS1, MBTPS2, MC4R, MCCC1, MCCC2, MCEE, MCEMP1, MCF2L,
MCF2L-AS1, MCF2L2, MCFD2, MCHR2, MCM10, MCM3, MCM3AP, MCM3AP-AS1, MCM4, MCM5, MCM8, MCMBP, MCMDC2, MCOLN2, MCOLN3, MCPH1, MCRIP1, MCRS1, MCTP1, MCTP2, MCUB, MDFI, MDGA2, MDH1, MDH2,
MDM2, MDN1, MDP1, ME1, ME2, MEA1, MEAF6, MEAK7, MED1, MED10, MED11, MED14, MED16, MED18, MED22, MED23, MED26, MED29, MED30, MED31, MED6, MED7, MED8, MEF2A, MEF2B,
MEF2D, MEG3, MEGF10, MEGF8, MEI1, MEIOB, MEIOC, MELTF, MELTF-AS1, MEOX2, MET, METAP1D, METRN, METTL1, METTL13, METTL15, METTL18, METTL21A, METTL23, METTL24, METTL25, METTL26, METTL27, METTL2A, METTL3,
METTL4, METTL9, MEX3A, MEX3B, MEX3D, MFAP3, MFAP3L, MFAP4, MFN1, MFN2, MFSD1, MFSD2A, MFSD6, MFSD6L, MGAT4A, MGAT5B, MGC16275, MGC45800, MGC72080, MGME1, MGMT, MGP, MIA2, MIA3, MIB1,
MIB2, MICAL2, MICAL3, MICALL2, MICOS10, MICOS10-NBL1, MICU2, MICU3, MIER1, MIF, MIF4GD, MIMS1, MINAR1, MINDY3, MINK1, MIPEP, MIPOL1, MIR1-1HG, MIR1203, MIR1207, MIR124-1, MIR124-3, MIR1258, MIR1284, MIR129-2,
MIR1292, MIR132, MIR145, MIR1469, MIR1470, MIR152, MIR1538, MIR155HG, MIR1914, MIR195, MIR210HG, MIR2110, MIR212, MIR2277, MIR22HG, MIR2682, MIR3131, MIR3153, MIR3154, MIR3175, MIR3180-5, MIR3184, MIR3193, MIR31HG, MIR320A,
MIR330, MIR34B, MIR3621, MIR3655, MIR3656, MIR365A, MIR3665, MIR3667HG, MIR3714, MIR3936HG, MIR423, MIR425, MIR4258, MIR4276, MIR4278, MIR4434, MIR4449, MIR4453, MIR4453HG, MIR4466, MIR4469, MIR4479, MIR4488, MIR4497, MIR4523,
MIR4634, MIR4651, MIR4665, MIR4706, MIR4707, MIR4710, MIR4738, MIR4741, MIR4754, MIR4767, MIR4781, MIR4783, MIR4787, MIR564, MIR572, MIR574, MIR596, MIR609, MIR615, MIR623, MIR626, MIR628, MIR636, MIR638, MIR639,
MIR646HG, MIR647, MIR648, MIR663B, MIR718, MIR762, MIR9-1, MIR9-2, MIR933, MIRLET7I, MIS18A, MISO1, MITD1, MITF, MIXL1, MKI67, MKKS, MKNK1, MKS1, MLF1, MLH1, MLH3, MLKL, MLNR, MLXIPL,
MMAA, MMAB, MMACHC, MMD2, MME, MMP16, MMP24, MMP28, MMP7, MMP9, MMS19, MMS22L, MMUT, MN1, MNMIP1, MNX1, MOAP1, MOB1A, MOCOS, MOCS1, MOCS2, MOCS3, MOGAT1, MORN1, MORN2,
MOSMO, MOSPD2, MOXD1, MPC1, MPDU1, MPHOSPH10, MPHOSPH6, MPI, MPLKIP, MPND, MPP3, MPP7, MPPE1, MPPED1, MPST, MPV17, MPV17L, MPV17L2, MPZL2, MPZL3, MRAP2, MRE11, MRGPRX1, MRGPRX2, MRI1,
MRM3, MRNIP, MROH8, MRPL10, MRPL11, MRPL12, MRPL14, MRPL15, MRPL18, MRPL19, MRPL2, MRPL20, MRPL21, MRPL27, MRPL3, MRPL30, MRPL32, MRPL37, MRPL39, MRPL4, MRPL43, MRPL45, MRPL45P2, MRPL46, MRPL47,
MRPL49, MRPL50, MRPL54, MRPL55, MRPL58, MRPL9, MRPS11, MRPS12, MRPS14, MRPS15, MRPS16, MRPS17, MRPS18A, MRPS18C, MRPS2, MRPS21, MRPS22, MRPS23, MRPS24, MRPS25, MRPS26, MRPS27, MRPS28, MRPS33, MRPS35,
MRPS5, MRPS7, MRPS9, MRRF, MRTFA, MRTFB, MRTO4, MS4A4A, MS4A7, MSANTD3, MSANTD4, MSH2, MSH3, MSI1, MSL3B, MSMO1, MST1R, MSTO1, MSX2, MSX2P1, MT1A, MT1DP, MT1E, MT1F, MT1G,
MT1JP, MT1L, MT1M, MT3, MTARC1, MTARC2, MTCH1, MTCH2, MTCP1, MTERF1, MTERF2, MTERF4, MTF1, MTFR1, MTFR2, MTG2, MTHFR, MTHFS, MTHFSD, MTIF2, MTMR1, MTMR10, MTMR12, MTMR2, MTMR7,
MTMR8, MTMR9, MTNAP1, MTOR, MTRES1, MTREX, MTRF1, MTRF1L, MTRR, MTSS2, MTTP, MTX1, MTX3, MUL1, MUM1, MUTYH, MVB12A, MVB12B, MVD, MVK, MX1, MX2, MXD4, MXRA7, MYBBP1A,
MYBL1, MYCBP, MYCBP2, MYCBPAP, MYCL, MYEF2, MYG1, MYH10, MYH14, MYH7B, MYL12A, MYL6B, MYL9, MYLK, MYLK-AS1, MYLK4, MYNN, MYO10, MYO18A, MYO1B, MYO1D, MYO1F, MYO1G, MYO5A, MYO5B,
MYO6, MYO9A, MYO9B, MYOCD, MYOF, MYOM2, MYOM3, MYORG, MYPOP, MYRF, MYRIP, MYSM1, MYZAP, MZT1, MZT2A, MZT2B, N4BP1, N4BP2, N4BP2L2, NAA25, NAA35, NAA38, NAA40, NAA50, NAA60,
NAA80, NABP1, NACAD, NACC2, NADK, NADSYN1, NAGA, NAGK, NAGPA, NALCN, NALF1, NALF2, NAMPT, NANP, NAP1L1, NAP1L2, NAP1L3, NAP1L5, NAP1L6P, NAPEPLD, NAPG, NAPRT, NARS1, NARS2, NAT10,
NAT14, NAT16, NAT8B, NAT9, NATD1, NAV1, NBAS, NBEAL1, NBPF1, NBPF11, NBR1, NBR2, NCAM2, NCAPD2, NCAPD3, NCAPG, NCAPG2, NCAPH2, NCBP1, NCBP2, NCBP3, NCCRP1, NCDN, NCEH1, NCF2,
NCK1, NCKAP1, NCKAP5L, NCKIPSD, NCMAP, NCOA2, NCOA7, NCOR2, NCS1, NCSTN, NDC1, NDC80, NDFIP2, NDOR1, NDP, NDRG1, NDRG3, NDRG4, NDUFA1, NDUFA10, NDUFA11, NDUFA12, NDUFA13, NDUFA2, NDUFA5,
NDUFA6, NDUFA7, NDUFA8, NDUFA9, NDUFAB1, NDUFAF1, NDUFAF2, NDUFAF3, NDUFAF4, NDUFAF5, NDUFAF6, NDUFAF7, NDUFAF8, NDUFB1, NDUFB11, NDUFB5, NDUFB9, NDUFS1, NDUFS3, NDUFS4, NDUFS5, NDUFS7, NDUFS8, NDUFV3, NEBL,
NECAB1, NECAB3, NECAP1, NECTIN1, NEDD1, NEDD9, NEFH, NEFL, NEGR1, NEIL2, NEIL3, NEK10, NEK11, NEK2, NEK3, NEK4, NEK5, NEK9, NELFB, NELL1, NEMP1, NEMP2, NEO1, NEU1, NEU3,
NEURL1, NEURL2, NEURL3, NEURL4, NEUROG3, NF1, NFASC, NFAT5, NFATC2, NFATC4, NFE2L1, NFIC, NFIL3, NFIX, NFKBIB, NFRKB, NFS1, NFX1, NFXL1, NFYA, NFYC, NGDN, NGF, NGLY1, NGRN,
NHEJ1, NHLRC1, NHLRC3, NHLRC4, NHS, NHSL2, NHSL3, NIBAN2, NIBAN3, NICN1, NICOL1, NID1, NID2, NIF3L1, NIFK, NINL, NIPA2, NIPAL1, NIPAL4, NIPBL, NIPSNAP1, NIPSNAP3A, NIPSNAP3B, NIT1, NIT2,
NKAIN1, NKAIN3, NKAPD1, NKAPL, NKD1, NKG7, NKIRAS1, NKIRAS2, NKRF, NKX1-2, NKX2-1, NKX2-4, NKX2-6, NKX3-1, NKX6-1, NLGN2, NLN, NLRC3, NLRP1, NLRP12, NLRP14, NMB, NMBR, NME4, NME5,
NME6, NME7, NME9, NMNAT1, NMNAT3, NMRAL2P, NMRK1, NMRK2, NMT1, NMT2, NMU, NMUR1, NNAT, NNT, NOC2L, NOC4L, NOCT, NOL10, NOL11, NOL3, NOL4, NOL6, NOL7, NOL8, NOP14,
NOP16, NOP2, NOP9, NOS1AP, NOTCH3, NOTO, NOVA1, NOX5, NOXA1, NPAS1, NPAS2, NPAS3, NPBWR1, NPC1, NPC2, NPFFR1, NPFFR2, NPHP1, NPHP3-AS1, NPHS2, NPL, NPLOC4, NPM2, NPM3, NPPC,
NPRL3, NPTX1, NPTXR, NPY1R, NPY2R, NPY4R, NPY5R, NQO1, NQO2, NR0B1, NR1D2, NR1H3, NR2C2AP, NR2E1, NR2F6, NRARP, NRBP2, NRDE2, NRF1, NRG1, NRG3, NRG4, NRGN, NRIP3, NRP1,
NRP2, NRSN1, NRXN1, NSA2, NSDHL, NSL1, NSMCE1, NSMCE2, NSMCE3, NSMF, NSUN2, NSUN5, NSUN5P2, NT5C1A, NT5C3B, NT5DC3, NTAN1, NTAQ1, NTF3, NTHL1, NTMT1, NTN1, NTN3, NTN4, NTNG2,
NTPCR, NTRK3, NTS, NTSR1, NUBP2, NUBPL, NUDCD1, NUDCD2, NUDT1, NUDT11, NUDT12, NUDT14, NUDT16, NUDT16L1, NUDT16L2P, NUDT17, NUDT18, NUDT2, NUDT21, NUDT22, NUDT3, NUDT5, NUDT6, NUDT7, NUF2,
NUFIP1, NUMA1, NUMBL, NUP107, NUP133, NUP160, NUP188, NUP205, NUP210, NUP35, NUP54, NUP58, NUP62CL, NUP85, NUP88, NUP93, NUSAP1, NUTF2, NVL, NWD1, NWD2, NXF1, NXN, NXNL2, NXPH1,
NXPH2, NXPH4, NXT1, OAF, OASL, OAT, OAZ3, OBI1, OCA2, OCEL1, OCIAD2, OCSTAMP, ODAD4, ODC1, ODF2L, ODR4, OFD1, OGDH, OGDHL, OGFOD1, OGFRL1, OIP5, OLA1, OLFM1, OLFM2,
OLFML2B, OLFML3, OLIG2, OMA1, OPA3, OPHN1, OPLAH, OPRD1, OPRK1, OPTN, OR2L13, ORC1, ORC2, ORC3, ORC5, ORC6, ORMDL1, ORMDL2, ORMDL3, OS9, OSBP2, OSBPL1A, OSBPL2, OSBPL3, OSBPL6,
OSCP1, OSGEP, OSGEPL1, OSM, OSMR, OST4, OSTC, OSTF1, OSTM1, OTUB2, OTUD4, OTUD6B, OTUD7B, OTULIN, OVCA2, OVOL1, OVOL2, OXCT2, OXER1, OXGR1, OXLD1, OXNAD1, OXSM, OXSR1, OXT,
P2RX4, P2RY12, P2RY14, P2RY2, P2RY6, P3H1, P3H4, P4HA2, P4HA3, PA2G4, PAAF1, PABPC1L, PABPC3, PABPC4L, PACC1, PACRGL, PACS2, PACSIN1, PACSIN2, PACSIN3, PADI2, PAF1, PAFAH1B3, PAFAH2, PAGR1,
PAH, PAICS, PAIP2B, PAK1, PAK1IP1, PAK4, PAK5, PAK6-AS1, PALB2, PALM2AKAP2, PALM3, PALS1, PALS2, PAM, PAN2, PANX1, PANX2, PAOX, PAPOLB, PAPSS1, PAQR3, PAQR5, PAQR9, PARD3, PARD3B,
PARD6B, PARD6G, PARG, PARK7, PARP14, PARP16, PARP3, PARP4, PARPBP, PARS2, PARVA, PASK, PATJ, PATL1, PATZ1, PAX3, PAX7, PAX9, PAXX, PBK, PBRM1, PBX2, PC, PCBD2, PCBP1,
PCBP1-AS1, PCBP4, PCDH1, PCDH10, PCDH17, PCDH19, PCDHAC1, PCDHB1, PCDHB14, PCDHB15, PCDHB3, PCDHGA2, PCDHGA3, PCDHGB1, PCDHGB4, PCDHGB5, PCDHGB6, PCDHGC4, PCED1A, PCGEM1, PCGF1, PCGF2, PCIF1, PCK2, PCLO,
PCNA-AS1, PCNP, PCNX2, PCOLCE2, PCOTH, PCP4L1, PCSK7, PCTP, PCYOX1, PCYOX1L, PCYT1A, PDAP1, PDCD10, PDCD11, PDCD2, PDCD2L, PDCD6, PDCD6IP, PDCL3, PDE10A, PDE1A, PDE1C, PDE3A, PDE4A, PDE4DIP,
PDE6D, PDE8B, PDE9A, PDGFA, PDGFB, PDGFRB, PDGFRL, PDHA1, PDHB, PDHX, PDK1, PDK3, PDK4, PDLIM3, PDLIM4, PDLIM7, PDP1, PDPN, PDSS1, PDSS2, PDX1, PDXDC2P-NPIPB14P, PDZD11, PDZD4, PDZD9,
PDZK1IP1, PEA15, PEAK1, PEAK3, PEAR1, PEBP1, PECR, PELI2, PELO, PEMT, PEPD, PER2, PERP, PET100, PET117, PEX1, PEX10, PEX11A, PEX11G, PEX12, PEX13, PEX16, PEX19, PEX26, PEX3,
PEX39, PEX5, PEX5L, PEX6, PEX7, PF4, PF4V1, PFDN2, PFKL, PFKM, PFN2, PFN4, PGAM1, PGAM5, PGAP1, PGAP3, PGBD1, PGBD2, PGCKA1, PGF, PGGHG, PGLS, PGM1, PGM2, PGM2L1,
PGM5, PGR, PHB1, PHB2, PHC1, PHETA1, PHF1, PHF10, PHF11, PHF12, PHF14, PHF19, PHF2, PHF20L1, PHF24, PHF5A, PHF7, PHKA1, PHKA2, PHKB, PHKG2, PHLDA1, PHLDA2, PHLDA3, PHOSPHO1,
PHOSPHO2, PHOSPHO2-KLHL23, PHOX2A, PHPT1, PHTF1, PHTF2, PHYHIP, PHYHIPL, PI4KA, PIANP, PIAS2, PIAS3, PIAS4, PIBF1, PICK1, PID1, PIEZO2, PIGA, PIGF, PIGG, PIGH, PIGK, PIGM, PIGP, PIGV,
PIGW, PIGX, PIGY, PIGZ, PIK3CA, PIK3CG, PIK3R2, PIK3R3, PIK3R4, PIK3R5, PILRB, PIM2, PIMREG, PIN4, PINX1, PIP4K2C, PIP4P1, PIP4P2, PIP5K1B, PIP5KL1, PIPOX, PIR, PITHD1, PITPNB, PITPNC1,
PITPNM3, PITRM1, PITX1, PITX3, PJA2, PKD1, PKD2L2, PKDCC, PKHD1L1, PKIA, PKIB, PKMYT1, PKN1, PKN2, PKP1, PKP2, PLA2G12A, PLA2G4C, PLA2R1, PLAAT1, PLAAT3, PLAAT4, PLAAT5, PLAG1, PLAGL2,
PLBD1, PLBD2, PLCB2, PLCB3, PLCB4, PLCD1, PLCD3, PLCE1, PLCG2, PLCH1, PLCL1, PLCXD1, PLD1, PLD3, PLD4, PLD5, PLEK2, PLEKHA3, PLEKHA6, PLEKHA7, PLEKHA8P1, PLEKHD1, PLEKHG1, PLEKHH1, PLEKHH2,
PLEKHH3, PLEKHM1P1, PLEKHM2, PLEKHM3, PLGRKT, PLIN2, PLIN5, PLK3, PLK4, PLLP, PLOD1, PLOD3, PLPP2, PLPP4, PLPP5, PLPP6, PLPPR1, PLPPR2, PLPPR3, PLPPR4, PLPPR5, PLRG1, PLS1, PLVAP, PLXDC2,
PLXNA2, PLXNA3, PLXNA4, PLXNC1, PM20D1, PMEL, PML, PMM1, PMM2, PMPCA, PMS1, PMS2, PMS2P1, PMS2P2, PMS2P3, PMS2P4, PMVK, PNKD, PNMA2, PNMA3, PNMA8A, PNMT, PNO1, PNPLA3, PNPLA4,
PNPO, PNPT1, PNRC2, POC1A, POC5, PODNL1, PODXL, POFUT1, POFUT2, POGLUT3, POLA1, POLD2, POLD4, POLDIP2, POLDIP3, POLE3, POLE4, POLG, POLH, POLI, POLK, POLL, POLQ, POLR1A, POLR1C,
POLR1D, POLR1E, POLR1G, POLR1H, POLR2B, POLR2D, POLR2F, POLR2I, POLR2J, POLR2J2, POLR2J3, POLR2J4, POLR2K, POLR3C, POLR3D, POLR3E, POLR3F, POLR3GL, POLR3H, POLR3K, POM121C, POM121L2, POMC, POMGNT2, POMK,
POMP, POMT2, POMZP3, PON2, PON3, POP1, POP4, POP7, POPDC1, POPDC3, POR, PORCN, POU2AF1, POU2AF3, POU2F2, POU3F1, POU3F3, POU3F4, POU4F2, PPA1, PPAN, PPAN-P2RY11, PPARA, PPARG, PPAT,
PPCS, PPDPF, PPFIA1, PPFIA2, PPFIA3, PPFIBP2, PPHLN1, PPIB, PPIC, PPID, PPIH, PPIL1, PPIL3, PPIL4, PPIL6, PPL, PPM1G, PPM1J, PPM1L, PPM1M, PPME1, PPOX, PPP1CB, PPP1R12C, PPP1R13B,
PPP1R13L, PPP1R14C, PPP1R16B, PPP1R1A, PPP1R2, PPP1R26, PPP1R37, PPP1R3C, PPP1R3D, PPP1R3F, PPP1R3G, PPP1R42, PPP1R9B, PPP2R2C, PPP2R3B, PPP2R3C, PPP2R5B, PPP2R5C, PPP2R5E, PPP3CA, PPP3CB, PPP4R1, PPP4R3B, PPP4R4, PPP5C,
PPP6R2, PPT1, PPTC7, PPWD1, PQBP1, PRAM1, PRC1, PRCC, PRCP, PRDM10, PRDM10-DT, PRDM4, PRDM5, PRDM6, PRDX3, PRDX4, PRDX5, PRDX6, PREB, PRELID1, PRELID2, PRELID3A, PRELID3B, PREPL, PREX2,
PRH1-PRR4, PRICKLE1, PRICKLE2, PRICKLE4, PRIM2, PRKAA1, PRKAA2, PRKAB1, PRKACA, PRKACB, PRKAG1, PRKAR2A, PRKCA, PRKCD, PRKCE, PRKCG, PRKCI, PRKCQ, PRKCSH, PRKCZ, PRKD1, PRKDC, PRKG2, PRKN, PRKRIP1,
PRLR, PRMT2, PRMT2IP, PRMT5, PRMT7, PRMT9, PROCR, PRODH, PROK2, PRORP, PROSER1, PROSER3, PROX1, PRPF31, PRPF38A, PRPF4, PRPS2, PRPSAP1, PRPSAP2, PRR14, PRR34, PRR35, PRR5-ARHGAP8, PRRG1, PRRG3,
PRRG4, PRRT2, PRRT4, PRRX2, PRSS12, PRSS22, PRSS23, PRSS30P, PRSS35, PRTFDC1, PRUNE2, PRX, PRXL2A, PRXL2B, PRXL2C, PSAP, PSAT1, PSD3, PSENEN, PSIP1, PSKH1, PSMA2, PSMA3-AS1, PSMA4, PSMA5,
PSMA7, PSMA8, PSMB1, PSMB2, PSMB3, PSMB4, PSMB7, PSMC3, PSMC3IP, PSMC4, PSMC5, PSMC6, PSMD10, PSMD13, PSMD2, PSMD3, PSMD5, PSMD7, PSME1, PSME2, PSME3, PSME3IP1, PSMG1, PSMG3, PSPH,
PSRC1, PTCD1, PTCD2, PTCD3, PTCH2, PTCHD4, PTENP1, PTER, PTF1A, PTGER1, PTGES, PTGES2, PTGFRN, PTGS2, PTH2R, PTK2, PTK2B, PTMS, PTN, PTOV1, PTPDC1, PTPN12, PTPN14, PTPN18, PTPN2,
PTPN21, PTPN22, PTPN23, PTPN3, PTPN5, PTPN7, PTPRCAP, PTPRZ1, PTRH1, PTRH2, PTRHD1, PUDP, PUM3, PURA, PURG, PUS3, PUS7L, PVT1, PWP1, PWP2, PWWP2A, PWWP2B, PXDC1, PXMP4, PXT1,
PXYLP1, PYCR1, PYCR2, PYCR3, PYGB, PYGL, PYGO2, PYM1, PYROXD2, QARS, QDPR, QNG1, QPCT, QPCTL, QRFP, QRFPR, QRSL1, QSER1, QSOX1, QTGAL, QTRT2, R3HCC1, R3HCC1L, R3HDM1, RAB11B
